synaptic vesicle endocytosis
Xenopus tropicalis, Gene Ontology annotations

A vesicle-mediated transport process, in which the synaptic vesicle membrane constituents are retrieved from the presynaptic membrane on the axon terminal after neurotransmitter secretion by exocytosis. Synaptic vesicle endocytosis can occur via clathrin-dependent and clathrin-independent mechanisms.

Identifier: GO:0048488
Parent terms: is a presynaptic endocytosis; part of synaptic vesicle recycling
Child terms with annotated genes: synaptic vesicle budding from presynaptic endocytic zone membrane (4); synaptic vesicle uncoating (1)
Aspect: biological process
Evidence codes: IBA biological aspect of ancestor

Genes annotated directly: involved in, IBA (11):
- ophn1 (oligophrenin 1)
- fcho2 (FCH and mu domain containing endocytic adaptor 2)
- snca (synuclein alpha)
- sh3gl2 (SH3-domain GRB2-like 2)
- synj1 (synaptojanin 1)
- sncb (synuclein beta)
- synj2 (synaptojanin 2)
- ston1 (stonin 1)
- nlgn3 (neuroligin 3)
- sncg (synuclein gamma)
- amph (amphiphysin)

Further genes annotated to more specific terms (5):
dnajc6 dnm1 dnm2 dnm3 mx1
